# tranylcypromine

Organism: Homo sapiens
Source: DSigDB
Evidence: approved drug, PubChem bioassay activity

Targets (6):
- CYP1A2 (cytochrome P450 family 1 subfamily A member 2)
- CYP2B6 (cytochrome P450 family 2 subfamily B member 6): IC50 6.24 uM; IC50 6.96 uM
- CYP2C19 (cytochrome P450 family 2 subfamily C member 19): IC50 3.04 uM; IC50 5.95 uM
- KDM1A (lysine demethylase 1A): Ki 21.0 uM; IC50 28.73 uM; IC50 39.66 uM
- MAOA (monoamine oxidase A): IC50 0.24 uM; IC50 2.1 uM; IC50 10.63 uM
- MAOB (monoamine oxidase B): IC50 0.25 uM; IC50 3.6 uM; IC50 5.9 uM
